Organism: Homo sapiens
Source: Enrichr library Rummagene signatures
Set type: gene sets mined from supplementary tables of open-access papers
Resource: https://rummagene.com/

Labelled down (1858):
A2M AACS AARS1 AARS2 AASDH ABAT ABCA3 ABCB1 ABCC1 ABCC5 ABCD4 ABHD15 ABI2 ABL1 ABLIM1 ABLIM2 ACACB ACAD8 ACADSB ACER1 ACKR3 ACP6 ACSF2 ACSS1 ACTR1B
ACTR5 ACVR2A ACVR2B ADAM19 ADAM23 ADAM28 ADAMTS10 ADAMTS4 ADARB1 ADCY9 ADGRB2 ADGRD1 ADGRG1 ADGRG5 ADGRL1 ADH5 ADHFE1 ADK ADNP ADORA1 AEBP2 AFAP1 AFDN AFF3 AGAP1
AGFG2 AGK AGL AGO1 AHCTF1 AHDC1 AHNAK AHNAK2 AHRR AJM1 AK5 AKAP1 AKAP11 AKAP3 AKAP6 AKT3 ALDH18A1 ALKBH8 ALMS1 AMER1 AMIGO1 AMMECR1L AMOT AMPD2 AMPD3
ANAPC1 ANGEL1 ANGPT1 ANK3 ANKEF1 ANKLE2 ANKMY1 ANKRD13C ANKRD23 ANKRD27 ANKRD28 ANKRD52 ANKS6 ANKZF1 ANO9 ANXA6 AOC2 AP3M2 APBA2 APBB1 AQP3 AQR ARAP3 ARFGEF2 ARHGAP33
ARHGAP35 ARHGAP5 ARHGEF10 ARHGEF18 ARHGEF7 ARHGEF9 ARID1A ARID1B ARID2 ARIH2 ARL10 ARL4C ARMCX5 ARPP19 ASB1 ASB2 ASF1B ASNS ASXL1 ASXL2 ATE1 ATF7IP ATF7IP2 ATG16L1 ATG2B
ATG9B ATIC ATM ATOSA ATP1A1 ATP1A3 ATP2B1 ATP2B4 ATP8B2 ATP9B ATRX ATXN2 ATXN7L1 ATXN7L3B AUTS2 AXIN2 AZIN2 B3GALT2 B3GNT7 BACH2 BAG3 BAHD1 BAIAP3 BANK1 BAZ1B
BBS2 BBS9 BCKDHB BCL11A BCL11B BCL2 BCL7A BCL9 BCL9L BCOR BCR BDH1 BEND4 BHLHE40 BHLHE41 BICRAL BIN1 BIRC3 BIRC6 BLK BLNK BMERB1 BMI1 BMP2 BMPR1A
BMS1 BNC2 BOD1L1 BPTF BRD1 BRD10 BRD2 BRI3BP BRPF1 BRPF3 BTBD9 BTLA CA11 CA5B CABIN1 CACNA1H CACNA1I CACNA2D2 CACNA2D3 CACNB4 CAD CALM1 CAMK1D CAMK2N1 CAMK4
CAMKMT CAMSAP1 CAND1 CANX CAPN12 CAPRIN2 CARD11 CARMIL2 CARNS1 CASD1 CASK CASP2 CASS4 CBFA2T2 CBLB CBLL1 CBLL2 CBX5 CBX7 CCDC102A CCDC120 CCDC157 CCDC184 CCDC191 CCDC47
CCDC78 CCDC85C CCDC88C CCL28 CCN3 CCND2 CCNG2 CCR3 CCR4 CCR9 CCSER2 CD2 CD200R1 CD200R1L CD22 CD247 CD28 CD3E CD3G CD40LG CD5 CD6 CD79A CD79B CD83
CD84 CD93 CD96 CDAN1 CDC14A CDC23 CDC25B CDC42BPG CDH2 CDH24 CDHR1 CDIN1 CDK13 CDK20 CDK5R1 CDK6 CDKAL1 CDKL5 CDR2 CEACAM19 CECR2 CELSR1 CELSR2 CENPC CENPL
CENPT CENPV CEP120 CEP126 CEP128 CEP164 CEP170B CEP250 CEP350 CEP68 CEP70 CEP72 CEP78 CEP85 CEP89 CEP95 CERK CFAP410 CFAP44 CFAP97 CHAD CHD2 CHD3 CHD4 CHD6
CHD7 CHD8 CHD9 CHIC1 CHMP7 CHRNG CHST10 CHST7 CHTF18 CILK1 CIPC CKAP5 CLCF1 CLEC2D CLIC5 CLSTN1 CLUH CLYBL CMKLR1 CMSS1 CNKSR1 CNKSR2 CNNM3 CNOT1 CNOT12
CNOT6 CNOT6L CNR1 CNR2 CNST CNTNAP1 CNTNAP2 COBLL1 COCH COL19A1 COL24A1 COL4A3 COL4A4 COL5A1 COL5A3 COLGALT2 COLQ COMMD3-BMI1 COQ10A COQ8A COX19 CPSF7 CR2 CRACDL CRIM1
CROCC CROCC2 CROT CRTC3 CRY1 CRY2 CRYZ CSE1L CSGALNACT1 CSNK1E CSNK2A1 CSNK2A3 CSPP1 CTC1 CTCF CTLA4 CTSF CTTNBP2 CUL9 CUX2 CXCL5 CXCL6 CXCR3 CXCR5 CYFIP2
CYP2E1 CYP2R1 CYP2S1 CYP2U1 CYSLTR2 CYTH1 CYTH3 DAAM1 DAB1 DAG1 DBF4 DBP DCAF1 DCAF17 DCAF4 DCAF4L1 DCAF4L2 DCHS1 DCLK2 DDB1 DDHD2 DDI2 DDX10 DDX18 DDX20
DDX24 DDX27 DDX31 DDX42 DDX46 DDX51 DDX6 DENND11 DENND2D DENND4A DENND4C DENND6A DEPDC5 DFFA DGCR8 DGKA DGKD DGKE DHCR7 DHRS3 DHX30 DHX9 DIAPH1 DIP2C DIPK1A
DIS3L DIS3L2 DISP1 DKC1 DKK3 DLEC1 DLG3 DLG5 DNAAF10 DNAAF5 DNAJA3 DNAJB5 DNAL1 DNASE1L3 DNHD1 DNMBP DNMT1 DOCK10 DOCK3 DOCK9 DOK7 DOP1B DPF3 DPH1 DPH6
DPH7 DPP4 DRC5 DROSHA DSC1 DSCAML1 DSN1 DSTYK DTWD2 DTX3 DTX4 DUSP16 DUSP2 DUSP8 DYNC1H1 DYNC2I1 DYRK2 EARS2 EBF1 EBF4 ECHDC2 EEF2K EEIG1 EEPD1 EFCAB14
EFHB EFHC1 EFHC2 EHBP1 EHMT2 EIF2AK3 EIF2B5 EIF3A EIF4B EIF4ENIF1 EIF5A2 EIF5B ELAC2 ELAPOR2 ELOVL4 ELP1 ELP2 EMC1 EML4 EML6 ENDOV ENO2 ENTPD2 EOMES EP400
EPB41 EPC1 EPHA1 EPHA2 EPHA4 EPHX2 EPN2 EPRS1 ERBB2 ERBB3 ERCC5 ERMP1 ERN1 ERP27 ESR2 ESYT1 ESYT2 ETS1 ETV3 EVA1C EVL EXOC6B EXOSC10 EXOSC2 EXOSC8
EZH1 EZR FAABTP FAAH FADS3 FAIM FAM107B FAM117B FAM120C FAM13B FAM168B FAM169A FAM171A1 FAM193A FAM219B FAM43A FAM53B FAM78A FANCF FASN FAT4 FBLN5 FBXL14 FBXL16 FBXL17
FBXO10 FBXO21 FBXO31 FBXO32 FBXO48 FBXW8 FCHO1 FCMR FCRL3 FCRL5 FCRLA FEZ1 FGD1 FGF9 FGFR2 FIP1L1 FITM2 FKTN FLNB FLT4 FMN1 FMNL3 FNBP1 FNBP4 FOCAD
FOSB FOXJ2 FOXJ3 FOXK1 FOXN3 FOXO1 FOXP1 FOXP3 FRYL FTO FTSJ1 FUBP3 FXYD7 FYCO1 FYN G3BP1 GABARAPL1 GABARAPL3 GABPB2 GALNT12 GAN GARRE1 GATA3 GATAD2B GATM
GCC2 GCN1 GCNT4 GCSAM GDF11 GEMIN4 GEMIN5 GFOD1 GFRA2 GGA2 GIGYF2 GIPR GLCCI1 GLG1 GLIS3 GLOD4 GNE GNG7 GNL3L GNPTAB GOLGA3 GOLGA4 GOLGB1 GON4L GOT1
GOT2 GPA33 GPAM GPATCH11 GPATCH8 GPD1L GPM6A GPR157 GPR174 GPR183 GPR19 GPR68 GPRASP1 GPRIN3 GRAMD1C GRM2 GSE1 GTF2IRD2 GTF2IRD2B GTF3C1 GTF3C4 GTPBP3 GTPBP4 H2AZ2 HABP4
HACD3 HAUS3 HAUS5 HDAC9 HEATR1 HEATR5A HEATR5B HECTD1 HEMK2 HERC1 HERC2 HEYL HHAT HIP1R HIPK1 HIRIP3 HIVEP3 HLCS HLF HMCES HMG20A HNRNPA0 HNRNPA1 HNRNPA1L2 HNRNPA1L3
HNRNPH1 HNRNPU HNRNPUL2 HOPX HP1BP3 HPCAL4 HPS4 HS3ST1 HS3ST3B1 HSP90AB1 HSP90AB3P HSPA9 HTATSF1 HTT HUWE1 HYOU1 IARS1 IARS2 IBA57 ICE1 ICOS ICOSLG ID3 IDS IFFO2
IFT122 IFT172 IFT46 IFT54 IGF1R IGFBP3 IGSF8 IKBKB IKZF1 IKZF2 IKZF3 IL11RA IL16 IL17RE IL24 IL2RA IL2RB IL7R ILF3 INCENP ING5 INO80 INPP4B INPP5E IPO5
IQCK IQGAP2 IRF2BP2 IRF4 IRS2 ITGA3 ITGA6 ITGB7 ITK ITM2A ITPKB ITPR1 ITPR3 ITPRIPL1 IVD JADE1 JADE2 JAK1 JAKMIP2 JARID2 JMY JPT2 KALRN KANSL3 KAT14
KAT2A KAT6B KBTBD7 KCNA3 KCNA5 KCNA6 KCNG1 KCNK10 KCNQ5 KCTD7 KDF1 KDM1A KDM2B KDM3A KDM4C KDM5B KIAA0319 KIAA0586 KIAA1328 KIF21A KIF21B KIF22 KIF27 KIF3A KIF3B
KIF5C KIR2DL1 KIR2DL2 KIR2DL3 KIR2DL4 KIR2DL5A KIR2DL5B KIR2DP1 KIR2DS1 KIR2DS2 KIR2DS3 KIR2DS4 KIR2DS5 KIR3DL1 KIR3DL2 KIR3DL3 KIR3DP1 KIR3DS1 KIT KLC2 KLF12 KLF13 KLF3 KLF8 KLHDC2
KLHL11 KLHL14 KLHL22 KLHL25 KLHL27 KLHL3 KLRB1 KLRC1 KLRC4 KMT2A KMT2E KRI1 KRT5 L1CAM L3MBTL3 LAMA2 LAMA5 LANCL1 LARGE1 LARGE2 LARS2 LAS1L LAX1 LBH LCK
LCLAT1 LDLRAD4 LDLRAP1 LDOC1 LEF1 LEO1 LETM1 LGR6 LIG1 LIPE LLGL1 LLGL2 LMO7 LMOD1 LMTK3 LNPK LNX2 LONP2 LPCAT1 LPCAT4 LRATD2 LRBA LRFN3 LRIG1 LRIG2
LRPPRC LRRC36 LRRC56 LRRC8B LRRFIP1 LRRN3 LSG1 LSM11 LSR LSS LTBP3 LTBP4 LTK LY9 LYRM7 MACF1 MADCAM1 MADD MAF MAGED1 MAGEE1 MAGEH1 MAK MAK16 MALT1
MAN1C1 MAP3K14 MAP3K4 MAP3K9 MAP4 MAP4K1 MAP7 MAP7D3 MAPDA MAPKBP1 MARCHF9 MARCKSL1 MARF1 MARS2 MAST3 MAST4 MBLAC2 MBNL2 MBP MCF2L MCM3 MCM3AP MCM5 MCM7 MDC1
MDN1 MECP2 MED14 MEF2D MEGF6 MEGF8 MEN1 METTL16 METTL8 MEX3C MFGE8 MFHAS1 MFSD6 MGA MGAT4A MGAT5 MICAL3 MIEF1 MIPEP MLLT10 MLLT3 MMP15 MMS19 MMS22L MNDA
MOAP1 MORC2 MORC4 MORN3 MPP2 MPRIP MRFAP1 MRFAP1L1 MRNIP MRPL38 MRPS25 MRTFB MS4A1 MSANTD2 MSI2 MSL2 MTA1 MTAP MTERF2 MTERF4 MTMR12 MTOR MTR MTSS1 MUC20
MYBBP1A MYBL1 MYBPC2 MYCBP2 MYH9 MYO16 MYO1E MYO5A MYO5C MYO9A N4BP3 NAA25 NAA40 NAA80 NAB2 NAE1 NAF1 NANOS1 NAP1L2 NAP1L3 NAT10 NAV1 NCALD NCAM1 NCAPD2
NCAPD3 NCBP2 NCBP2L NCR3 NDFIP2 NDRG1 NDRG2 NECTIN3 NEIL1 NEIL2 NELL2 NEMP1 NEO1 NEURL1 NEURL4 NF1 NF2 NFATC1 NFATC2 NFATC3 NFIA NFRKB NFX1 NHS NIBAN3
NIPAL3 NIPAL4 NKRF NLE1 NLGN2 NLRC3 NLRP1 NMT2 NNT NOG NOL11 NOL4L NOL6 NOL9 NOLC1 NOM1 NOP14 NOP2 NOP56 NOP9 NOXA1 NPAT NPC1 NPTXR NR1D1
NR1D2 NR3C1 NR3C2 NR4A2 NRCAM NSD1 NSD3 NSG1 NSMCE3 NSUN6 NT5E NTN4 NTN5 NUBPL NUCKS1 NUCLEOLIN NUMA1 NUP133 NUP153 NUP155 NUP160 NUP188 NUP205 NUP210 NUP88
NUP93 NVL NXPH4 OBSCN ODF2 OGFOD1 OLFM1 OSBP OSBPL10 OSBPL3 OSBPL7 OSGEPL1 OTUD3 OTX1 OVGP1 OXCT1 OXNAD1 OXSR1 P2RX5 P2RY10 PACSIN1 PAFAH2 PAIP2B PALS2 PAN2
PAQR8 PARP1 PARP16 PARVA PASK PATJ PATZ1 PAX5 PBX4 PBXIP1 PCDHGA7 PCM1 PCMTD2 PCNT PCNX2 PCNX4 PCSK7 PCYOX1 PCYOX1L PDCD11 PDCD4 PDCD5 PDCD7 PDE3B PDE4D
PDE4DIP PDE7A PDE8A PDGFB PDGFD PDHA1 PDPR PDS5A PDZD4 PDZD8 PEBP1 PELP1 PER3 PEX5 PFAS PGAP3 PGM2L1 PHACTR4 PHAX PHC1 PHF10 PHF19 PHF2 PHF20 PHF24
PHF3 PHLDB1 PHLDB2 PHLPP2 PHRF1 PI4KA PIAS3 PIEZO1 PIGL PIGU PIGX PIK3C2B PIK3R1 PIK3R3 PIK3R4 PITPNC1 PJA1 PKD1 PKP4 PLA2G6 PLAC8L1 PLCD1 PLCG1 PLCH2 PLCL1
PLD4 PLEC PLEKHA1 PLEKHG1 PLEKHG3 PLEKHG4 PLVAP PLXDC1 PLXNA1 PLXNA2 PLXNA3 PLXNA4 PM20D1 PMEL PMEPA1 PMPCA PNOC POGLUT1 POLA1 POLE POLG POLR1A POLR1B POLR3E POLR3H
POLRMT POM121 POM121B POM121C POMT1 POP1 PORCN POU2F1 POU6F1 PPARD PPFIA3 PPIP5K1 PPM1H PPM1L PPP1R13B PPP1R13L PPP1R16B PPP2R3B PPP3CA PPP3CC PPP4R3A PPRC1 PRDM11 PRDM15 PRDM4
PRDM8 PRKACB PRKCA PRKCH PRKCQ PRKDC PRKG2 PRMT7 PRPF40B PRPF8 PRPS1 PRPSAP2 PRR12 PRR22 PRRC1 PRRC2C PRSS1 PRSS2 PRSS3 PRSS35 PRSS3P2 PRXL2B PSD3 PSIP1 PSME4
PTCH1 PTGDR PTPN13 PTPN4 PTPN7 PTPRB PTPRF PTPRK PTPRS PUM1 PUM2 PURA PUS7 PWP1 PWP2 PWWP2A PWWP3A PYGO2 PYHIN1 PYROXD2 QRICH1 QRICH2 QSOX2 R3HDM1 RAB11FIP3
RAB30 RAB40A RAB40AL RAB40B RABGAP1L RABL2A RABL2B RAD17 RAD18 RAD50 RAD54L2 RAI1 RALGAPA1 RALGDS RALGPS1 RALGPS2 RANBP2 RAP1GDS1 RAPGEF1 RAPGEF2 RASA3 RASGRF1 RASGRF2 RASGRP1 RBBP7
RBFA RBFOX2 RBL2 RBM12 RBM14 RBM14-RBM4 RBM15 RBM26 RBM28 RCAN3 RECK RELL1 REPS1 REST RETREG3 REV1 REV3L RFC1 RFTN1 RFX7 RGMB RHOH RHPN1 RIMS3 RIOX2
RIPK4 RMND5A RMP64 RNF103 RNF125 RNF144A RNF168 RNF214 RNF216 RNF4 RNF44 RNGTT RNMT RORA RORC RPA1 RPAIN RPAP1 RPGRIP1L RPRD2 RPS23 RPS6KA2 RPS6KA3 RPS6KA5 RRM1
RRN3 RRN3P2 RRP15 RRP1B RSAD1 RTKN2 RTL6 RTN4R RTTN RUBCNL RUNX2 RUNX3 RYK S1PR1 SACK1G SACS SALL2 SAMD10 SAMD12 SARDH SART3 SASH1 SATB1 SAV1 SBF1
SBK1 SCAF8 SCAI SCMH1 SCML4 SDAD1 SDC2 SDK2 SDR42E1 SEC16A SEC24C SEC31B SEC63 SEL1L3 SEMA3G SEMA4C SEMA4F SEMA6C SENP6 SEPTIN1 SEPTIN11 SEPTIN9 SERINC5 SERTAD2 SESN1
SETBP1 SETD1A SETD1B SEZ6L SF3A3 SF3B3 SFI1 SFMBT1 SFMBT2 SFPQ SFRP1 SFSWAP SFXN1 SFXN2 SGCB SGK1 SGPL1 SGPP2 SGSM2 SH2B1 SH3BP4 SH3RF1 SH3YL1 SHANK1 SHISA4
SHISAL2A SIDT1 SIK2 SIN3A SIPA1L3 SIRT1 SKAP1 SKI SKIC3 SLAMF1 SLAMF6 SLBP SLC12A2 SLC16A1 SLC16A11 SLC24A1 SLC25A23 SLC25A4 SLC25A42 SLC25A45 SLC26A11 SLC29A2 SLC30A4 SLC35D1 SLC35D4
SLC38A1 SLC38A11 SLC39A14 SLC39A6 SLC41A1 SLC41A2 SLC4A10 SLC4A4 SLC7A1 SLC7A6 SLC9A6 SLC9B2 SLCO4C1 SLFN11 SLFN13 SLTM SMAD3 SMAD4 SMAD7 SMARCA2 SMARCA4 SMARCAD1 SMARCC1 SMARCC2 SMC1A
SMC2 SMC3 SMG6 SMIM10 SMIM10L2A SMIM10L2B SMPD4 SMURF2 SMYD4 SMYD5 SNED1 SNRNP200 SNRNP48 SNRPN SNURF SNX25 SNX29 SNX29P2 SOCS5 SON SORBS2 SORBS3 SOX13 SP4 SPAG1
SPATA32 SPECC1L SPEN SPG7 SPIB SPICE1 SPIN1 SPN SPOCK2 SPP1 SPTAN1 SPTBN1 SRCAP SRPK2 SSBP2 SSRP1 ST6GAL1 STARD9 STAT4 STIM2 STK38 STK39 STMN3 STRBP STXBP5
SUN1 SUN2 SUPT16H SUPT3H SUPV3L1 SUV39H1 SYNCRIP SYNE1 SYNE2 SYNGAP1 SYNJ2 SYNPO SYT17 SYVN1 TADA1 TAF1 TAF1L TAF3 TAF4 TAF4B TAF9B TAMALIN TANC2 TANGO6 TARS2
TARS3 TATDN2 TBC1D10A TBC1D32 TBC1D4 TBX21 TC2N TCERG1 TCF7 TCOF1 TCP11L1 TCP11L2 TCTN1 TDP1 TDRD12 TDRKH TEF TESPA1 TEX10 TFAP4 TFDP2 TGFB3 TGFBR3 TGFBRAP1 TGIF1
THADA THAP12 THBS4 THEM4 THNSL1 THRA THRAP3 THUMPD1 TIAM1 TIFAB TIGD3 TIGIT TIMM10B TJP3 TLE1 TLE2 TMC6 TMC8 TMCC1 TMEM116 TMEM120B TMEM156 TMEM201 TMEM209 TMEM245
TMEM25 TMEM263 TMEM45B TMEM63A TMEM67 TMEM8B TMEM94 TMEM97 TMX4 TNFRSF13B TNFRSF13C TNFRSF25 TNIK TNK1 TNKS TNPO2 TNR TNRC6A TNRC6C TOB1 TOB2 TOMM70 TOP2B TOPBP1 TOX
TP53BP2 TP53INP2 TP53RK TPD52 TPH1 TPM2 TPP2 TPPP TPR TPRG1 TPTEP2-CSNK1E TRAF1 TRAF3IP3 TRAF4 TRAF5 TRAM2 TRAP1 TRAPPC10 TRERF1 TRIB2 TRIM2 TRIM32 TRIM35 TRIM50 TRIM65
TRIM68 TRIP11 TRMT2B TRPC1 TRRAP TSEN54 TSHZ1 TSPAN18 TSPAN3 TSPOAP1 TSPYL1 TSPYL2 TSPYL4 TSPYL5 TSPYL6 TTC12 TTC19 TTC22 TTC27 TTC3 TTC9 TUB TUBGCP4 TUBGCP6 TULP3
TULP4 TUT4 TWNK TXK TXLNG TYSND1 TYW1 TYW1B UBAP1L UBAP2 UBASH3A UBE2G2 UBE3A UBE4B UBIAD1 UBQLN4 UBR4 UBR7 UBTF UFSP2 UGGT1 ULK3 UMPS UNC119B UNC5CL
UNG URB1 URB2 URGCP URI1 USP11 USP14 USP20 USP22 USP24 USP28 USP36 USP44 USP51 USP53 USP54 USP7 UST UTP20 UTP25 VANGL2 VEGFB VIPR1 VPREB3 VPS13D
VSIG1 VSIG8 VWA7 VWA8 WBP11 WDCP WDR11 WDR19 WDR3 WDR33 WDR43 WDR5 WDR59 WDR6 WDR7 WDR76 WDR77 WDR81 WDR82 WDR89 WDR90 WDR91 WEE1 WFS1 WNK1
WNK3 WNT10A WNT10B WNT3 WNT7A WWC1 WWP1 XKR6 XPC XPNPEP3 XPO4 XPO5 XPOT XYLT1 YLPM1 YPEL1 YTHDC1 YY1 YY1AP1 ZAP70 ZBED4 ZBTB10 ZBTB21 ZBTB24 ZBTB25
ZBTB39 ZBTB4 ZBTB40 ZBTB46 ZBTB5 ZBTB9 ZC3H12B ZC3H12D ZC3H13 ZC3H14 ZC3H4 ZC3H6 ZCCHC14 ZDBF2 ZDHHC11 ZDHHC11B ZDHHC23 ZEB1 ZFP14 ZFP28 ZFP30 ZFP36L2 ZFP64 ZFP82 ZFP90
ZFYVE28 ZHX2 ZHX3 ZIK1 ZKSCAN2 ZKSCAN8 ZMAT3 ZMIZ1 ZMYM1 ZMYND11 ZNF107 ZNF142 ZNF146 ZNF202 ZNF208 ZNF217 ZNF236 ZNF248 ZNF251 ZNF260 ZNF266 ZNF267 ZNF274 ZNF275 ZNF286A
ZNF286B ZNF3 ZNF318 ZNF329 ZNF365 ZNF382 ZNF395 ZNF398 ZNF418 ZNF419 ZNF420 ZNF431 ZNF446 ZNF45 ZNF469 ZNF473 ZNF48 ZNF486 ZNF493 ZNF506 ZNF512 ZNF512B ZNF518B ZNF532 ZNF551
ZNF561 ZNF562 ZNF566 ZNF585A ZNF585B ZNF600 ZNF608 ZNF609 ZNF652 ZNF679 ZNF696 ZNF704 ZNF722 ZNF729 ZNF735 ZNF773 ZNF775 ZNF800 ZNF827 ZNF831 ZNF836 ZNF841 ZNF853 ZNF880 ZNF91
ZNF99 ZNHIT6 ZSCAN18 ZSCAN29 ZSWIM5 ZXDA ZXDB ZZZ3

Gene set: PMC7823074-ciaa751 Suppl Supplementary Table 3.xlsx-Down-reg In IH-TB-Ensembl ID
Study: PMC7823074
